Organism: Rattus norvegicus
Source: Rat Genome Database disease ontology annotations
Evidence codes: ISO sequence orthology

Genes annotated directly (5):
- Slc13a5 (solute carrier family 13 member 5): ISO from ClinVar PMID:25741868
- Med13l (mediator complex subunit 13L): ISO from ClinVar PMID:25741868
- Gad1 (glutamate decarboxylase 1): ISO from ClinVar PMID:25741868
- Camk2b (calcium/calmodulin-dependent protein kinase II beta): ISO from ClinVar PMID:25741868
- Rheb (Ras homolog, mTORC1 binding): ISO from ClinVar PMID:30414531

Further genes annotated to more specific terms (1):
Abcb1a

Disease: Drug Resistant Epilepsy
Epileptic condition in which adequate trials of two tolerated and appropriately chosen and used ANTIEPILEPTIC DRUGS schedules to achieve sustained seizure freedom failed.
Identifier: DOID:9004798
Synonyms: Drug Refractory Epilepsies; Drug Refractory Epilepsy; Drug Resistant Epilepsies; Intractable Epilepsies; Intractable Epilepsy; Medication Resistant Epilepsies
Parent terms: is a epilepsy
Child terms with annotated genes: familial temporal lobe epilepsy 3 (1)
